# parathyroid hormone receptor activity

Organism: Mus musculus
Source: Gene Ontology annotations
Aspect: molecular function
Evidence codes: IBA biological aspect of ancestor; IEA electronic annotation; IMP mutant phenotype; ISO sequence orthology; TAS traceable author statement

Combining with parathyroid hormone to initiate a change in cell activity.

Genes annotated directly (2):
- Pth2r (parathyroid hormone 2 receptor): enables, IBA; ISO
- Pth1r (parathyroid hormone 1 receptor): enables, TAS PMID:11606467; IMP (occurs in cranium) PMID:9832460; IEA; IBA; 1 more

Identifier: GO:0004991
Parent terms: is a G protein-coupled receptor activity
